NKX2-1 (NK2 homeobox 1)
Homo sapiens, ChEA3 tissue library, liver

Content: genes co-expressed with the factor in samples of this tissue

Co-expressed genes (300):
MS4A15, SFTA3, MYH6, RP1-172H20.4, KRT13, HCAR2, KRT4, HAPSTR1, AC092835.2, LMAN1L, ASB15, RP11-100G15.12, PPP1R2, ZNF518A, STRIP1, XX-FW81066F1.2, RP11-407P15.1, CERS6, CLDN34, MUC22, YTHDF3, ENPP7P4, SPINK7, RP11-84A14.6, IMPA1P1,
SCGB1A1, PCBP2P1, MRPL35P3, BMS1P21, PARG, HCG22, PSPC1P1, CCDC179, GPR79P, FAM25A, RP5-937E21.8, RP11-403I13.4, FADS2B, CTD-2547E10.6, AP002884.2, UBE2L2, SCAMP1, RP13-210D15.4, H3P4, CTD-2313N18.7, SIGLEC22P, AC005779.2, RP11-369J21.13, SPTLC1P1, TEX12,
CLCA4, RP11-508N22.9, RP11-343C2.7, RP11-741G21.1, GLUD1P6, FAM91A3P, PFN1P3, RP11-727A23.1, RP11-697N18.3, CCPG1, BP-2171C21.2, IDI2, AC007389.1, GCSHP3, HSFY2, ST13P5, BMS1P4, PPP1R2P2, AC007228.8, CHIA, AC243587.1, HMGN2P5, RP11-475I24.9, RP11-382B18.5, TRIM26BP,
OR5AK2, RP11-128B16.5, PARGP1, RP11-553K23.2, CLCP1, CALML3, FAM91A1, RP11-885B4.2, HNRNPA1P62, PGBD4P3, API5P2, FBP2, RP11-403I13.9, RP11-157L3.6, HNRNPA1P7, RP11-343C2.9, AL365273.1, RPS21P4, RP11-1221G12.2, RP11-25H11.1, NUS1P2, AC018735.1, ST3GAL1P1, ZNF705EP, ULK4P2,
HNRNPCP2, RP4-614O4.11, CTD-2666L21.1, BMS1P7, MIPEPP3, TSSK1B, AC213203.1, RP11-15B24.3, RPSAP41, RP11-69H7.2, PFN1P6, PRIM2, RP11-342A23.1, PCBP2, RP11-23J9.6, PSMB3P2, ADRB3, RPL23AP51, CTD-2285G11.1, SMURF2P1, KIAA0040, OFD1P6Y, CFAP99, RP11-702H23.2, RP11-73B2.6,
DEFB109D, RPL13P6, FAM238A, OR6M3P, RP11-262H14.11, SLC6A21P, MED28P7, AC010642.2, RBBP4P2, KRT78, RP11-236F9.2, RP11-212P7.1, ADAD2, ZP3RP, SLC30A5, ANTXRLP1, LRRC77P, ZNRF2P2, CH17-478G19.2, RP11-274B21.13, RP11-505K9.4, RP3-465N24.5, FAM25BP, RP11-346J10.2, AC092798.2,
IFITM4P, RP11-98L12.2, RP11-588H23.5, RP11-55J15.2, AC130709.1, RP11-605P22.1, RP11-123K3.4, VPS11, RP11-77K12.5, RP11-303G3.6, FGF10, H3-7, CEP164P1, AC025263.3, AC023908.1, ESRRAP2, RP11-295H24.3, FXYD6-FXYD2, PTCHD3P1, C3orf80, BMS1P3, GNRHR, AC010547.9, MT1CP, CRNN,
CTC-490E21.12, RP11-478C6.2, RP11-23J9.7, LINC00674, GJA9, SEC22B, CTD-2207L17.1, AC000095.12, DPPA2P3, RP11-27I1.4, PFN1P4, OR2C3, DCP1A, BMS1P2, PPP1R2B, C5orf67, ANKRD7, HMGB3P20, DEFB109B, AC018804.6, RPL23AP34, CSNK2A3, ABHD16A, RP11-96L14.7, ANKRD20A17P,
OR5BK1P, HMGN2P28, ATE1OSP, SAA2-SAA4, AP000304.12, RP11-143H17.1, RNF2P1, PDXDC1, RP11-6B6.3, ULK4P1, RP11-574E24.3, DEFB109A, RP11-322E11.6, PDZK1P1, RP11-58C22.1, PKD1L3, GLUD1P2, UBXN8, OR5E1P, GOLGA8M, AC073135.8, CICP6, AC144568.4, RP11-74C1.2, ZNF705A,
TSSK2, CCDC150P1, NUP210P3, RP11-206L10.8, GLUD1P3, CTC-312O10.2, ERICH6, RP3-454G6.2, RP11-10G12.2, VN1R34P, HMGN2P38, LDHAL6B, SUGT1P1, RP5-1065J22.4, RP11-104G3.2, SVIL2P, SMIM2, OR5AK1P, WASHC2FP, RIOX1, RP11-141C7.5, OR6E1P, RP11-214K3.25, RP11-307N16.6, RP11-360D2.1,
OR2A1, RP11-467J12.4, RP11-403P17.5, CCL27, ADAM20P1, SYNJ2BP-COX16, RP11-723O4.3, RP11-795F19.5, FAM238B, MYH2, MT1DP, TRGV1, PGA5, FAM90A26, OR5BT1P, SUGT1P3, COX7BP2, C1QTNF9B, RP11-1281K21.2, AC010091.1, ZFP92, RP11-495P10.10, DYNLRB2, IGKJ2, FDPSP7,
RSU1P3, POLDIP2, OR6U2P, RP11-643G16.4, GET1P1, ACSM5P1, CSNK1G1, RP11-1036E20.7, EEF1DP2, RP11-353N4.5, RP11-204M4.2, AC004381.8, ENPP7P1, RP1-37E16.12, RP11-727A23.8, AF011889.5, HMGN2P27, RAB40AL, CCDC196, NBPF5P, RP11-330M2.4, OR10J7P, RP11-453E17.3, RPL13AP25, RP11-464D20.2
